PMC1951379__F6
Homo sapiens, Harmonizome dataset PFOCR Pathway Figure Associations 2024

IFN signaling during the clinical evolution of SARS (Pathway Figure Optical Character Recognition, )

Study: PMC1951379
Link: https://pfocr.wikipathways.org/figures/PMC1951379__F6.html
Set type: pathway
Association: protein-pathway associations extracted from figures in published literature
Measurement: association by literature curation

Genes (9):
CP IFIT3 IFITM1 JAK1 JAK2 STAT1 STAT2 TAP1 TYK2
